Transcription factor: E4F1 (E4F transcription factor 1) (part 1 of 2)
Species: Homo sapiens
Database: TFLink, small- and large-scale evidence

Targets (5712):
PUS1, KLHL17, GSTO2, AP3B1, CDCA7, DPYSL2, KLHL9, ALPK1, TGDS, NAGPA, MAF1, CKLF-CMTM1, CEP135, INCA1, LSM8, FBXO9, PTPN18, SPCS1, ZMYND12, KIF27, PKMYT1, ZNHIT3, TMUB2, NVL, RNF220,
MAPK7, DDA1, CSNK1G3, APPL2, CAD, RNF169, TMEM35B, RUVBL2, SRGAP3, MAGT1, DDX41, RPL36, AMOTL1, VPS51, PHB2, SLC27A1, RAB12, THOC5, SETD4, LPXN, C4orf46, R3HDM2, CEP89, MED21, TMEM222,
CENPA, MCM3AP, CBLL1, ALG8, TRIM41, TRAJ7, FAAP100, ATG3, ADGRV1, CTR9, PGAM5, PPRC1, TMED3, MRPL41, CBLB, CGB1, COMMD5, DRAM2, OFD1, SRFBP1, RNH1, PRKN, ST3GAL2, PRMT5, TMPO,
CBX4, CTDNEP1, TMEM38A, CDC20, SNX30, SDCBP2, COPE, RRP8, BUD13, LCN8, SLC36A1, ZNF738, RWDD1, ANKHD1, CASKIN2, SERINC3, TRAF6, TXNL4B, UPF3A, SMIM15, MED6, CDON, RPS6KC1, GNE, AARSD1,
BAK1, USP39, IDE, RNF123, NIF3L1, NOB1, VKORC1, PHF12, EDDM13, USF1, FSIP1, C1QTNF6, RPL34, COMMD6, MCTP1, LCP1, H3C1, PHLPP1, BORCS5, SLC9A8, B3GNT8, COPS3, KCNJ11, P3H1, ACOT8,
PKN1, UQCR11, ZFYVE16, CACNB3, PNMA8C, RIMBP2, RANGAP1, USP15, NGDN, PLA2G15, ZUP1, TMEM91, SUGP2, ZNF546, TBC1D23, NMNAT1, SRSF10, SH2D3C, ADAM10, ZNF416, WDR87, MAN2A2, MYCBP2, TRAPPC12, TMSB4X,
PPP1R13L, TXNDC5, USP43, ZNF93, CHD9, MRPL37, BCAT2, ZNF414, ITGB1, MED23, ZNF391, STMN3, SNX4, CDK2AP2, ZNF726, RAG1, ZFP36, SLC39A9, CCND3, APOM, ZFP64, SRF, C17orf58, PNPLA8, HSBP1,
TSSC4, TOR2A, CCT7, NR2F6, CCDC83, CNOT2, PARK7, VPS18, RHCE, ZNF254, C16orf95, BLOC1S5-TXNDC5, DCTN1, BRWD3, SEC24A, LGALS1, DDX24, RAB5B, ZFP91, AXIN1, SPI1, SKA1, FMO5, NUP58, SACK1H,
PPP2R1A, MEI1, ZSCAN12, GNL3L, AKNA, EPS8L1, SLC39A7, NPC1, PEX7, ATP9B, CDK1, ZNF331, INTS6, EMC8, FGD2, NATD1, UBALD2, TARS1, MUL1, PRPF19, FBXO36, KCTD9, TPX2, MBD6, MRPL48,
ATF7IP2, THAP2, ALKBH7, ZMAT2, RILP, ERICH1, LTBR, CHCHD3, MIGA1, HEBP2, SPATA17, JDP2, MED1, VDAC2, OXA1L, IL5RA, MORF4L1, ANO8, SGO1, UBA1, C9orf72, HYAL2, HARBI1, IGF1R, RNF115,
PPP6R3, WDSUB1, CDKN2C, CNTRL, EIF3L, PPP6R1, FAM227A, JUND, ADORA3, APOL4, RPS6, RRM1, VCF2, PRIM2, PLA2G3, ZNF547, DPM1, PTGES3L, MAGEH1, RNF103, HEXA, RAB39A, DOK4, CTTNBP2, EPB41L5,
ZNRD2, GTSF1, SPOPL, CLOCK, SYT5, CENPI, TBC1D10C, DNAJC1, DHODH, CHCHD10, ITGB7, CNOT6, MSTO1, MARS1, BORCS7, NELFA, ZFTRAF1, INTS12, PLA2G6, CABIN1, THOC1, FAM184A, THEM4, SLC35B3, PPM1A,
MEN1, SFXN2, SPPL2A, TOMM40, KPNB1, ZNF587, PMM1, FBXO8, PSMG3, TRABD, NOC4L, ECHDC2, VCPKMT, ATXN3, FRAT1, KIAA0753, SMUG1, PADI2, FRS2, RNPC3, C11orf52, ATR, ACTL6A, EIF3B, NOP56,
TCERG1, EIF4G3, TMEM179B, MYO15A, TANGO2, PDPR, KCNK9, ZC3H6, FASN, ABCG1, LEKR1, POP4, HLA-F, RPS27, ODAD4, DENND2B, PYURF, KAT6B, POLD2, ZNF518A, CTNNBL1, PROSER3, NDUFAB1, PABIR3, PARG,
POC5, EIF2B2, TRMT1, ZNF17, MRRF, TOMM40L, ARPC5L, SHISA5, RPS21, TPCN1, IER3IP1, APTX, OBI1, ERI2, ADGRB2, MARCHF8, TXNL4A, RAB3IL1, PEX13, SLC35F6, MTOR, MCEE, MRPL24, ST13, CFAP410,
GTPBP10, DDIT3, COA8, USP42, UQCRC2, TIMM22, DNAAF5, GAN, IGSF1, CHURC1-FNTB, CBY1, HMGN2, MECOM, ZDHHC5, WDR4, PTRH1, SPINT2, FER, PHLDB1, THNSL1, SRSF5, CCNT2, MRPL13, TRMU, UBE3D,
SLC4A2, SEPTIN9, ZNF528, ATP6V1G2, ASTN2, DCPH1, ETHE1, TAB2, SACM1L, RAE1, RBM11, TAF11, ZNF81, SPICE1, UTP20, CNTN2, DPM2, RAD1, NAGK, TAF1B, SLC49A4, ZNF184, GOLM2, MRPS21, FBH1,
SERPINI1, CLIC1, ASCC2, OPN4, FAM13A, EZR, HDDC2, HSF2BP, ZRANB2, CUEDC2, MAOA, TRIM35, ATF6B, UBN2, CFLAR, FLAD1, GTF2A2, ERBIN, SARAF, ZNF805, SLC1A5, GPSM3, CANT1, SLC35C1, GNL2,
ZNF277, VPS37B, SPACA6, ARID2, TRMT13, ORC2, MRPS18C, WDR37, MMAB, GSTCD, ADAM9, TIMM23B, SMPD3, PPP5D1P, PAXIP1, ZNF708, BCDIN3D, CMPK1, ADAT1, MAP3K11, BATF2, CEP41, CDC23, BECN1, SYVN1,
NPM1, SPC25, MAPDA, NFE2, ZNF444, SPSB3, DTYMK, CISH, HSP90AB1, RBMXL1, MIMS1, CPAP, BBS5, VPS41, NUP188, DUSP7, TMEM164, GRN, NDUFA13, CDK16, UBE2B, USF3, EPS8L2, ZNF813, TMEM14A,
HAX1, PRRC2C, CPAMD8, PPP1R27, CTDSP1, INSIG1, U2AF1L4, APEH, GID4, PSMG2, KLF6, HYCC2, EDEM2, LNP1, SEPTIN1, PRPF3, FIG4, MGAT1, METTL14, NCKAP5L, AK2, ACSM5, THAP4, CFAP119, ZNF579,
POLD4, SFT2D1, EPM2AIP1, TAFA2, CARD9, TPP2, FAF2, GABARAP, NDRG4, H2AJ, MIER1, BCCIP, PPP1CB, QTRT2, PPP1R10, PRMT1, PRR3, APBB3, ARHGEF7, BLOC1S5, MTTP, PTRHD1, ZNF841, G2E3, HSD17B12,
COX17, TAF1, POM121, RAB40B, ADPRS, PCNX3, FBXO31, S100A11, FKBPL, RHBDF1, RECQL5, TOMM5, ACTN3, H2BC1, PRP4K, BTF3, AMPD2, ARMC12, TMEM106A, CRACR2B, SHOC2, VILL, AURKAIP1, SCO2, LOC441493,
GATAD1, SURF1, MKKS, RWDD2B, SQLE, RELN, RNASEH2C, CAPN10, ILK, AP4M1, ORC4, IFT20, CARS1, APLNR, SPOCD1, ZMYM3, KBTBD6, METTL18, FIZ1, VPS33A, E2F5, SMARCAL1, GTF3A, ASB13, SUN2,
DNAI1, KIAA0513, SYMPK, ZNF274, UTP6, TOMM6, GNB5, ZNF765, ZBED11, PLK1, REDIC1, LENG8, GORAB, MMP11, BRF2, SEMA3B, RNF167, GCC1, TUBA1C, CAPZA1, GNLY, ZNF551, CCNB1, TRAPPC5, PGC,
UBP1, UBE2G2, WDR3, EEF1G, GNAL, CKS1B, WDR45B, ARMCX5, NQO1, GMPPA, ZIC2, MSLNL, PHF11, HSPE1, ZNF687, CDK5RAP2, MAP4K2, MPHOSPH10, SETD2, RPTOR, TTF1, ATP6V1E2, MTERF3, ZNF772, SLC2A9,
MTRR, AGL, NSUN3, NUDT22, GRB2, UBXN8, PSMD7, DNM1, POLR2K, LINC03040, ZNF446, TBX18, TRIM16, PSAP, EVI5L, C16orf86, IQGAP3, MYL12B, TLCD3B, ANKRD27, HCLS1, ISG15, SPEG, DENND1B, PADI1,
VAMP7, YTHDF2, PPP2CB, MVK, GCC2, WARS1, BCL9L, TSEN54, GIN1, VIPAS39, AP1S1, ZNF594, TRMT10B, ECH1, YIPF1, CEP57, UBE2Z, OXSM, ALDOC, MPZ, TRAPPC2, GTF2A1, NDUFAF7, ARFIP1, PAQR4,
TFAP2A, NAA80, LMF1, EFCAB11, ATP2C1, SPEN, RPS6KB2, ZBED6, ZBTB5, ZFP91-CNTF, SKAP2, GTSE1, DNASE1, CYB561D2, ZNF586, FAM90A1, ARL16, THTPA, EBNA1BP2, AK3, POLR1F, UPF2, TRIM4, CEP44, DGKA,
NFKBIL1, NLRP6, HIRA, TAX1BP1, TANK, ADIPOR2, IFI27L1, GTF3C1, SLC11A2, ING4, PTPRH, GEN1, SRGN, CLCC1, PI4K2B, FADS1, XPC, ITCH, CCDC9, G6PD, ANKRD16, TICRR, INO80B-WBP1, CELF3, H2AC25,
LYN, MED15, PIH1D2, SNAPC5, TMEM87A, GPATCH2, HMGCR, NSUN6, TIMM23, GNAI3, TRIP12, CEP152, DISP3, PPP1CC, EPOP, VRK3, CENPN, HERC3, SERBP1, NR1H3, INO80B, RAB4B, HS2ST1, YY1AP1, FLYWCH2,
TRAPPC4, RPL32, THAP10, TM9SF2, NEDD8-MDP1, ACOT7, EDRF1, ZNF577, PSMB6, PLD3, SNX22, PDXK, ATF7, MRPS23, KNSTRN, MARK3, ALKBH8, SLC38A9, ARK2N, ZNF791, CBR4, C4orf33, PFKM, LEPR, NCKAP1L,
LNX1, MFN1, DCTN5, RPL26L1, AP2B1, CRKL, PTK2B, GLCCI1, HIF1AN, SF3B1, GDF5, CTNS, ZNF816, SLC38A12, C3orf86P, SREBF2, TUBGCP6, PCNX4, KCTD11, CNBD2, PUS10, LRIG1, GEMIN6, DYNC1LI1, PMFBP1,
TFB2M, DSCR8, TCP11L2, POGK, ZNF672, SEC22B, ABHD11, NUP43, MFAP1, ZFP69, FLII, ATP2A3, ZNF286A, ANKMY2, ZNF182, CTNNA1, TMEM62, IFT52, PDE6G, ANAPC10, EXD2, ZNF117, CROCC, RYK, NMT1,
SH2D1B, KCTD5, ATP5F1C, ZBTB49, ZNF367, CFAP206, BCR, PEX3, ATOX1, JRKL, TBL3, SELENOS, TBCCD1, MED29, PACC1, COQ3, RTF2, EMC7, PEMT, NUDT19, IFT43, SLC25A45, MLLT1, EAF1, SIAE,
PARP11, PLEKHA1, FUS, RBM38, AURKC, NDUFB1, TUT1, GP6, DVL2, THOC6, VAMP2, RPA3, ZBTB21, PMM2, FBXW7, LYPLA2, KIAA0319L, VPS50, JKAMP, FOS, TRABD2A, FBXL14, NPC2, PPP2R5A, KHSRP,
HARS2, MCL1, CUTA, PLPBP, COX7A2L, FANCI, WWP1, UROD, C1orf50, DNAL4, ZFYVE19, SIPA1L3, MTCH1, PSTK, TRIM16L, ZNF775, PLXND1, LTK, MRPL36, JMJD4, PEX11G, ASB8, VPS72, FARSA, STARD10,
TFCP2, ADRM1, SOD2, DNAH2, SEC23B, CPSF2, RABEPK, PIPOX, ZNF550, RABL2A, SMIM29, CCNL2, MIPEP, KDM6A, PHAF1, VASP, NOP53, TSPYL4, RARB, XPO7, SYT11, PCNT, ZNF326, HTRA2, DNAJC4,
ANGEL2, C10orf143, ZNF333, FAM220A, DDX27, GUF1, C5orf15, SLC25A11, SOCS4, NSFL1C, PRORP, UBA5, KDM4D, ERMARD, SND1, RWDD2A, STRADA, AP1AR, RAB18, FAM161B, CALR, PLOD3, SIKE1, PPP4R3B, TCHP,
CLTA, RNF38, XPNPEP3, NFATC4, IL17RA, ZNF764, CHUK, ALG14, PLK4, PACSIN2, WDR5B, TEX19, ZNF20, RPS7, WDHD1, POGZ, ARHGAP25, UBE2D3, ZNF317, SLC25A42, TXN2, CENPT, PWWP2A, MAFK, UBL5,
ZNF587B, ACTR3C, CYREN, ARFGAP2, ZNF709, TASOR, EIF4E2, FHIP1B, ABCD4, KANSL1, ATP5ME, SNX15, ZNF611, MRFAP1, MACO1, LZTFL1, CTSS, SREK1, MSL3, SLC25A38, LIN37, MIEN1, NPL, SP3, PANK1,
HMMR, RERG, IL23R, C2CD5, NFX1, GRM1, ZNF564, FBXO32, LRRFIP2, RSPH14, PES1, ANKRD13D, SPPL3, DDX18, ZWILCH, KLF16, PDE8A, MTFR2, DDX17, SRD5A1, TYW1B, UQCRH, SSR3, ZNF143, MRPS11,
RTN4, ZC3H13, TNS2, JMJD8, DCAF1, SDAD1, SLC7A7, NFYA, SCD, NAA20, NOL6, KGD4, ANKRD31, ATG4A, PRC1, OSBPL11, ASTE1, STX1B, CFAP77, RNF166, SLC39A8, DNAJC14, POC1B-GALNT4, ZBTB48, OTUD4,
F2RL3, RNMT, STAM2, MAGEB1, CLUH, AXDND1, RPS29, WRAP73, ZNF609, AIP, AP2A1, CCDC24, MXD1, EIPR1, DPH1, DR1, SAXO5, CENPC, CFAP61, ZNF460, ZFAND2A, LRFN4, PEX1, ZNF226, FBXW2,
MPDU1, CNIH2, LYSMD1, CYP20A1, NKAPD1, TRMT2A, ERBB2, YRDC, ARHGAP18, FASTK, PDCD6IP, HSD17B11, TRGV8, BCL2L13, CDCA7L, DENND6B, CYB5A, KIFBP, UHMK1, MICOS10-NBL1, TSC22D4, TYW1, ZNF396, CHCT1, TIMM8A,
TRIM29, NID2, MBTD1, NUDT18, VMA12, COX4I1, DEFB133, TRAPPC11, SCG3, ECI1, CCDC22, CYRIB, GPR35, CC2D1B, PET100, ENDOG, RAB5IF, TCTN3, ZKSCAN5, RNF13, STAT6, DPF1, GPR63, TAF9, KLHDC3,
HCCS, PRDX5, NSA2, CDK5, HECTD1, RABAC1, USP11, DRAP1, OSTC, DDX49, RALGAPB, ATG5, TPK1, RNASEK, CCNDBP1, TMEM135, RUSF1, PREPL, TMUB1, PTBP1, H2BC15, FASTKD4, MTNAP1, NDUFS1, BCAS3,
ZNF347, PDIK1L, HTATIP2, SP110, DTWD1, C1orf122, GPR155, NUDT2, NASP, VCP, TTC1, FSD1, H2AX, ZBTB9, PIGL, TPGS1, CIMIP6, ASPM, DYNLT2, USP6NL, ZNF155, SHLD1, ZNF736, DMWD, RABEP2,
C9orf40, STX4, RPL36AL, MADCAM1, NBPF12, ZSCAN29, HGS, PTPN23, ERLIN2, RPL27, MATR3, FYRD1, PTPN12, FPR1, ATP5F1A, UBA6, SDHAF3, ORMDL2, MTMR4, TAFAZZIN, SLC52A1, SPG21, CT45A10, TAF1D, ANKMY1,
RNF40, HEXIM1, FOXRED1, KIF1C, WDR70, SDHD, MORN2, FAM174C, SLC25A46, THRAP3, DDB1, PCLAF, TSPAN10, RPL10A, HDGFL2, IFT57, SH3GL3, MRPL30, IMPA2, VMP1, ARL15, SCGB1A1, PPIL6, SLC35A3, PLAAT3,
TOMM22, KIF18B, POLR2J, TDP2, MRPL54, RABGAP1L, UQCC1, BRAP, NOCT, ORMDL1, COX8A, DCAF6, INO80E, ARPC3, WDR44, ATOSB, HAUS8, MFN2, PRSS27, TSNAX-DISC1, ZNF160, NDUFA6, NBPF9, FNTB, HPCAL1,
KMT5A, CASC3, SNAP47, GOLT1B, TACC3, IDNK, PHAX, ZNF766, DMXL2, NADSYN1, SRSF7, ADGRE3, GTF2H2C, MIS18A, ZNF408, KIF2A, PUS7, SYN3, MITD1, SLC52A2, XAB2, MFAP3L, FAM167A, TRMT10A, CYB5D2,
PIGB, CSMD1, ABCC12, APH1A, B9D1, ADCY7, ANKRD17, RPE, SLC25A36, ZBED8L, PCCA, SAXO1, GDI2, MED8, RBL1, ADISSP, CDK9, PTRH2, WRAP53, LSM4, CNOT11, ABCB8, LRP3, GCSH, LRRC59,
EBAG9, WHRN, COX19, EMG1, C6orf89, MAP3K3, YJU2B, LCMT2, TNFRSF10B, MTFR1L, MKI67, CPSF7, TMEM143, DHX38, RGS9BP, VPS25, FBXL13, TNRC18, TM9SF4, RPF2, RNF207, CFAP52, ARPC2, ZZEF1, GFY,
KLHL12, PPP1R3A, EOLA2, IER2, SPTLC1, C19orf25, UCP2, MYO9B, SAMD4B, TMEM230, FAM114A2, CCNB3, LMAN2L, CISD1, AHSA1, NHLRC3, IRF2, FZD1, FDPS, CCDC125, POLR3GL, SAMTOR, SOS1, MRPS12, SMAP2,
HAPLN4, CALM1, ZBTB45, MRPS15, SHLD2, EIF1, KIF14, GGNBP2, SAMSN1, TCEA1, INCENP, NDUFAF3, GALE, PPP1R35, RPS20, KTI12, VPS39, STYXL1, CFAP221, DENR, WAC, IL9R, TIPARP, TCF12, STK3,
ZNF257, DNAAF3, DHCR24, ZBTB22, RBM26, CEP76, CRIPT, C2CD2L, TRAF7, SRP19, GOSR1, WNK1, TARS2, UBC, AIDA, PNPLA4, RAB11FIP2, MEIS2, ERV3-1, GSPT1, OPA1, SNRPG, ZDHHC13, PARP6, FAM229B,
BBS12, HMBOX1, SEC31A, CSNK1A1, CFAP210, PSME3IP1, NUDCD2, CIAO2B, CHEK2, XPO1, TAF1C, MARK2, LRRC74B, CIRSR, MMUT, POLR3G, ZNF862, DNAJB11, CD2BP2, WDR53, KMT5C, XPOT, PDCD10, BROX, PTGES2,
ESCO1, AIMP2, TTI2, ZNHIT6, CARF, ZNF233, CISD3, RNF181, HEXIM2, ANXA4, RAB29, ZNF761, RBBP4, CDC14B, GTPBP6, TSN, SLC60A1, SRSF2, TTLL11, PGRMC1, ARHGEF39, COG8, TMEM11, MED20, ATG4B,
DDX21, NR2C2, PDCD2, TRPV2, ATF6, ACOX3, RRAS, ALDH1A2, RRP9, TNRC6B, MAP2K1, NIBAN3, TAF5, RRN3, COPS7B, EIF2B5, SDCCAG8, RIOK2, ITGA7, SNX19, UBE4A, GNA12, HGD, PHTF2, RUSC1,
MADD, SEMA4F, SLC35B4, NFAT5, PI4KA, MRPS18A, TFIP11, RPS18, ARMC6, ALDOA, RSBN1, LIN54, FAM219A, TIGD1, MFSD12, DCP1B, ETV6, SNRPE, HMGN5, FOSL1, LARP4B, CCDC13, STIP1, DNAJB4, ANKRD49,
DDIT4, TLE5, ADARB1, ZFAND6, COMMD4, TNPO3, ADNP, VPS26A, CENPQ, MDH2, LIN7C, TTC14, OGFOD1, ZCCHC7, SPRYD3, HAT1, FUZ, ADGRG1, TMED2, DLST, ATP13A4, FNDC3A, ODR4, POLR3F, CALCOCO1,
PCYT1B, LAS1L, CCDC47, PAFAH1B3, DSCR4, FBXW8, RPL13A, ZNF845, CDK17, GAREM2, DPH2, DHX40, TMEM223, ING2, VPS8, UFC1, SCN9A, SLC33A1, CUL7, EXOSC1, ULK3, FAM204A, MRPL50, ZNF776, UBA52,
ZNF282, MXD4, RPS13, ITGAV, B9D2, DNAJB1, ZNF320, GATD1, RAPGEF6, VPS4A, CHORDC1, NECAB3, CHGB, C6orf62, SIRT2, CLK4, PEX12, FADS2, PTCD3, ISG20L2, UBQLN4, EIF4A3, AP2M1, TRAIP, ZFYVE28,
BUB1B, PRR5, CWF19L1, GALK2, ODAD3, RPL30, NGEF, REXO4, LRRC57, MGAT2, TRIM5, LTBP4, ARID4B, DBF4, ANKRD42, SNRNP70, SETMAR, AFG2A, MTA2, NPTN, NAPA, IFNAR1, FLNA, C19orf81, KYAT3,
BAIAP2, HAVCR2, ELAC2, ZNF621, ULK4, VAV2, COQ10B, ACOT13, MAP1S, CRIPAK, TAF13, TXNDC12, MPV17L2, ETV2, ST7L, SLC12A2, RFC5, GAS2L1, TIGD5, FBXO24, PRR14L, NUP42, C12orf76, GMEB1, FBXL18,
HSPE1-MOB4, FDXR, ZC3H15, YIF1B, RAB5C, CCDC163, UNC50, TTLL12, BCKDHA, CDK13, CENPP, POLR1A, NICN1, MSL1, IFRD1, FBXO34, HPX, CSTPP1, IRF2BP2, STK35, ESPL1, GPR146, HNRNPL, HEMK1, WDR5,
KMT2A, CEPT1, MID1IP1, MARCHF7, CCDC121, SDCBP, NKAIN4, INTS4, USP48, DDX1, ZNF646, CRCP, CEBPZ, CRNKL1, ZNF180, POLR2A, ATG16L1, RAB8A, ZNF584, ZNF16, COPA, DERL3, PHF8, FAAP24, RILPL2,
DELE1, CCR1, UTP14A, HPS1, RPL7, SMARCD2, RIMBP3, DAB1, BBC3, ASH1L, AP3S2, APOOL, NSUN5, ZNF846, ANKRD34A, NDE1, ZNF724, CARD8, RBM48, ADSL, CMPK2, NUP210, ZSCAN32, COPG2, TP53BP1,
NOSIP, SETD7, PSMB5, EN1, SHC1, SP2, SLC25A32, RDH11, CTSB, IFT56, CALM3, PTDSS2, SMARCC2, PHRF1, TMC6, COPG1, SARS2, MST1R, ZNF487, LTBP3, TRMT11, RTEL1-TNFRSF6B, DCTN2, CSNK1G1, MARF1,
RPL6, KDM4A, RBM8A, TMEM186, TRAFD1, MOGS, TLN1, ATP1B2, HSPA1B, C4orf36, ZNF441, RPL23A, CCP110, SUPT7L, SNX14, ARHGAP19, MVD, MTFR1, RAB14, AGGF1, DNAJC8, MARCHF10, RPRD1B, TRMT1L, DNAJB14,
AMD1, ERGIC3, FTO, RNF216, ZSWIM1, FBXO25, MSANTD4, CEP95, MAP1LC3B, VPS33B, PCBP2, ZFYVE1, SMYD2, SUMO1, R3HCC1L, HSPA1L, TIMMDC1, ARF4, ZC3H10, PPIL1, CLBA1, PLEKHA8, SRSF4, KRT18, TIMM9,
GALNT7, AHI1, PLXNA3, TOP1, VCF1, ARHGEF18, KLK8, PANK2, EXTL2, ARID4A, EFHC1, TMPPE, GALC, CREB3L1, PGAP4, DBI, ARB2A, AREL1, ETNK1, TSG101, TWF1, MCM5, SIN3A, CIB2, CFAP57,
NOSTRIN, HES4, RLF, SAFB, ZNF321P, IFT172, ARV1, SLC25A40, DNM2, ZNF440, SUDS3, NDUFB3, FHIP1A, COL4A2, SCRN3, KLC4, PRPF4, PROSER1, ZNF484, CCDC77, PDCD6, MKS1, TPRKB, ADCK1, ACTR8,
SAC3D1, YPEL5, KIF3C, HAGH, SLC44A1, BCORL1, KIF13B, GRPEL2, RPS17, NUDT13, H4C1, UBE2F-SCLY, MTPN, RNPEPL1, GHITM, KLRG1, ZNF585B, OTUB2, CLHC1, ZBTB6, PPP1R37, HDAC5, XRCC5, DMTF1, LY6G5C,
ZNF229, DAZAP2, PSMC3IP, ZNF675, ABR, MED24, SLC35E2B, ANPEP, ENTREP3, ZNF57, FRG1, EXOC5, NUTF2, TTC7A, CD63, PIGC, HMGCS1, S100PBP, RAB27A, NCAPG, ID2, WDR82, TBCB, HIBCH, SLC31A1,
DHX16, XRCC3, TGIF1, WIPF2, DBR1, EIF5A2, PTPN22, MIR9-1HG, DAP3, ARMH3, RHOT2, HUS1, PIKFYVE, HSPH1, FOSB, OAS3, FNBP4, TMEM184C, ADPGK, ARID5A, CCNL1, CRHR1, ATXN7L3B, ZDHHC14, ACVR1,
TK2, KATNB1, AGA, EOLA1, ACER3, ADAMTSL5, REV3L, TMEM41B, TNFAIP8, CLASRP, WASF1, PCYOX1L, LRRCC1, ZSCAN5A, CBX8, ANKRD36B, TMEM232, NBR1, AP5M1, PSMD12, SEMA6A, ERICH6, DDX47, RBCK1, KBTBD8,
UQCC3, ZNF653, CCNH, TRAPPC9, ZNF700, FAM222A, CCDC187, GCDH, PRKD2, ZMPSTE24, TUSC2, HPF1, NAPEPLD, CEP55, GRK4, SAMD8, TRMT5, RABL2B, MXI1, MEA1, JUNB, SCAI, CRAMP1, TEX10, HNRNPLL,
ZNF148, RNASEH2B, SHARPIN, SYT7, MAPKAP1, TMTC3, RTCA, CCDC30, TRAK1, MRPL52, HACL1, XPO6, FAM111A, HABP4, TCP1, SNX1, TMBIM1, ANKHD1-EIF4EBP3, METTL3, CHMP1A, TMEM64, GADD45A, STARD3, EDC4, YIPF7,
BORCS7-ASMT, YIF1A, LDLR, PER1, MATCAP2, ATP5MK, SLC38A6, EXOC4, GANC, TRPT1, SCAMP1, ZKSCAN4, CDC42SE1, DLEC1, TNRC6C, TBL1XR1, IDH1, GMCL1, CDC45, NDUFS5, HSPD1, CHMP1B, NCDN, PNCK, ARL8B,
RTRAF, IQCE, CNST, ZC3H7B, ZSCAN20, RABL3, TMEM126B, PRKD1, GPR3, LARP4, UBE2O, COXFA4, MIA2, PRICKLE3, AMN, SPDL1, FBXO33, NCBP2AS2, NSUN4, FBXO46, SLC16A13, FNDC11, KIAA0586, HEATR5B, POLR1B,
POLA1, ARHGAP22, SEC11A, SAT1, TTLL1, MEAK7, ZWINT, ATL2, NR0B2, CHRNB1, USP21, ZNF211, ARID1A, AP3D1, LYRM2, PGK1, N4BP1, CCZ1B, SH2D6, CDIPT, EFNA3, VMA22, NOL9, CERS6, TAF8,
BPHL, ANAPC1, MTRF1L, C9orf43, TIMELESS, IDH3A, CANX, TMEM39A, CSNK2A1, OTUB1, COP1, SLC43A2, NSMCE2, RBM25, TEDC1, PRRG2, MOSPD3, NMNAT3, TUBAL3, RPS3A, PRAME, VPS53, ZNF319, MORN4, IMP4,
SNX10, CNN2, OSBPL9, MALSU1, PSMD6, COX18, SPRTN, CSNK2B, SURF4, CDKN2AIP, MAP3K5, ATP5MC3, SLC35B1, PSMD3, ETFBKMT, RERE, RLIM, BCL2L2, ANAPC5, GRIK5, ATP5PF, CES2, SLIRP-OT1, ZNF350, CYP2E1,
DOT1L, LINS1, ANKRD54, FAM24B, ASIC1, UBXN4, RBM19, DDX11, ARHGDIA, DMPK, LRRC41, MDC1, EIF3M, CORO1C, NUDT9, RPL27A, STAG3, TIPE1, C19orf47, C11orf21, ZSCAN9, UFM1, KDSR, UBR7, ATP6V1G2-DDX39B,
OXR1, CCL24, KIF16B, C17orf75, BRAF, ADAP1, MKNK1, LOC102724159, SPPL2B, AK7, PAK1, SRGAP2, CCDC8, ALG10B, RAD51B, TNIP1, ERMAP, EXOG, FBXL5, CHTOP, YIPF3, CPXM1, MIS18BP1, RIOK3, PHPT1,
CNTROB, ARAP1, C8orf76, DPP9, RPL17-C18orf32, LPCAT4, RCHY1, LAMP2, ASB3, ANKRD13A, FUCA2, VCPIP1, DIAPH1, DEDD2, CIP2A, MYOM3, RNF19A, KCTD2, NMRAL1, DCTN3, TOX4, CIAO1, WDR77, ZNF44, PDXDC1,
CLASP2, GLOD5, SAP30BP, SPA17, EIF4ENIF1, STXBP4, RHOQ, RPL23, TMEM208, ASAH2B, ATPSCKMT, PFDN4, GLYCTK, INO80C, SLC35A4, SSBP2, TBC1D10B, STMP1, EFTUD2, ACBD4, DHX57, TBCK, VPS35L, ZNF324B, PDK2,
PEX26, ERP44, IWS1, APBA3, AP4E1, TMEM126A, TESK1, GARS1, ZNF407, GNB1, DHX34, AK6, MIIP, RINL, NOPCHAP1, ZDHHC1, GABPB2, NR1H2, INPP5B, NFKBIB, PAPLN, MBD4, RBM6, DPYD, TNFSF9,
ZNF585A, FAM133B, WDTC1, LEMD3, GCFC2, ALKBH5, CD226, SLC25A44, ZNF432, TBCEL, FBXO5, CHLSN, TRIM62, CHMP4B, MRPL32, SYS1-DBNDD2, RPN2, MRPS26, HSPBP1, RAB11B, NHP2, YWHAE, ERAL1, CSTF1, DLD,
PRSS8, ZC2HC1C, MFSD11, SIK3, SLF2, UBTF, METTL25, ZNF730, TMEM243, ZNF200, CITED2, FCSK, NUBP2, GNAI2, PPP1R12B, PFAS, SLC61A1, GPATCH8, EZH2, ERVK3-1, MPC2, STX18, RDH14, CNOT10, SMPD2,
ENKUR, METTL15, GSKIP, G3BP1, PUS3, MBLAC2, YJU2, PYROXD1, ETF1, PUF60, RBM27, MAP2K7, CLN5, WDR19, LYRM4, SLC25A3, ZNF26, LTN1, SLC15A4, LMAN1L, RER1, NOC3L, STXBP2, TSNAXIP1, YARS1,
CFAP74, ZBTB14, S100A2, RBM33, NOAZFP, CDC25A, KBTBD13, DNAJB6, RPS27A, CATIP, STAT2, MICOS10, ABCF1, PNKD, SP100, TSLIG1, CP, SDHAF1, ZNF721, ESRRA, ALDH18A1, CALR3, PLEC, EDEM3, RCAN1,
ZMYM6, ADGRE2, PITHD1, ZNF501, BUB3, SLC36A4, CDC123, LRRC46, GRWD1, BOD1L1, NAPG, MED25, QTRT1, MED30, FAM156A, HSPA4, PSMA4, HNRNPH2, ZKSCAN3, INPP5D, CYLD, MECP2, GOLIM4, SNRNP200, THAP1,
DSTYK, USP32, SLC38A10, STK25, NOP16, WASHC2C, MED16, MYBL1, KANSL3, RBM10, SLC41A1, TYW5, USB1, YIPF6, CDCA3, ZNF837, BZW1, ZNF865, UBL7, ZNF25, OXLD1, TRIB1, NBEAL1, ABHD16A, EML2,
RMND1, EEF2K, SSR2, SASS6, C18orf32, ZNF384, PRKAG1, TMEM177, CUL3, LYSMD4, NOL7, SHKBP1, B4GAT1, PABPC1, LCOR, ERCC6L2, MROH8, COX7B, STIL, SNRNP35, ATP6V0E1, NCBP1, NAXD, L3MBTL2, NOP14,
FOXL1, ZGPAT, MSRA, PDS5A, PTPN11, MTMR8, MED10, SRRT, TMEM170A, OR4K17, ZNF674, GDF15, CRB3, EGLN1, GOLGA3, NFKB1, VPS11, VPS37C, G6PC3, TMEM18, PTHLH, NDFIP2, GUSB, MCM7, NIP7,
SENP6, GTF3C3, ZNF91, AASDHPPT, PDF, CRLS1, TRIR, SF3B6, ZNF219, DOLK, SET, ZNF519, ARPC1B, PTS, SETDB1, AP4B1, PRKCSH, UGP2, ZBTB11, ORC1, KBTBD4, ATOSA, TRAK2, THAP8, B4GALT1,
GPATCH4, RPS6KA3, WDR59, NHLRC4, SLC16A6, AGBL2, FBXO45, BCL6, COPS2, PRR13, NOC2L, SLFN5, COG2, PUSL1, MAT2A, HPS5, DCAF11, SYNJ2BP, PPP1R21, ZDHHC24, WDR24, SNAPIN, ZCCHC24, TP53RK, SMCR8,
PHF23, MED27, CCDC74B, CCM2, VPS4B, ARFRP1, AUP1, TMX2, YME1L1, FKBP3, HECTD3, PURB, NDUFB11, RDH10, DGUOK, DYNC2LI1, ZNRF2, DBF4B, POLR3B, KCNH2, MTHFD2L, GLB1, WWP2, PMPCA, FAM110A,
NKRF, RGS2, COX5B, DNLZ, KMT2B, SSBP1, BSCL2, ABHD17A, TSPYL6, ATAD2, COL16A1, PTK7, STK4, E2F4, DLGAP5, DUSP23, ZFPL1, NDOR1, WDR83OS, ADAM8, LPIN3, UBE2H, GPHRB, BIRC2, S100Z,
TM2D1, DDX10, IDH3B, FHL3, AHCYL2, RPL38, MTREX, YIPF4, CYSTM1, PCM1, KAT5, FOXP4, SNRPD3, EEF1A1, NEK8, CYP51A1, MTG1, CLTCL1, DDX5, LUC7L3, CIC, RBM18, TOMM20, PABIR2, LEPROTL1,
PGD, CARMIL3, MUC15, PPP2R3C, KIF20B, MBTPS2, SH3BP2, GIGYF2, CHMP5, PARP3, SLC66A3, RNF44, RBSN, CDC5L, TRIM28, TSEN2, SPTAN1, PIGF, RNF187, DBT, INVS, TMEM14C, HAUS6, CRADD, ZNF66,
SNRPF, CRYZ, PPIL4, SEL1L, HSPA14, CCZ1, NXT2, PCBD1, CEP20, SPATA4, PKD1, PKIA, CHD1, ELP3, SART3, TMEM120A, CENPE, GLI4, FBXO30, PRDM4, HMGCS2, TMED10, PTPA, PPP2R5C, PRCC,
ADO, HYOU1, FAXDC2, TBPL1, WDR55, CWC25, ZNF473, SNRPA, MTRF1, RPL37, GTF2F1, HNRNPC, TAGLN2, LETM1, RPS27L, RWDD4, PRDM10, ARF1, NFS1, HDGF, MED4, ZW10, PNPLA6, EFCAB7, ZNF221,
HDAC8, CHCHD6, COPS7A, MAPRE3, UBE2S, SLC30A6, QNG1, DORIP1, EDC3, NUDCD1, PDCD11, SARNP, MNS1, SPTLC2, PRKACA, FERMT3, CDV3, EXOSC6, C2CD3, PIGG, TTC39A, ZCCHC8, NUP107, CEP104, FAM193B,
RNF111, TTLL5, AKAP17A, CLEC16A, RPL18, LTAP1, HMGB1, AP1M1, PRKAR1B, STOML2, TMEM53, WDCP, ENO3, ZNF334, MFNG, HK2, RAP1GAP, MNT, ZNF696, TCTA, ETAA1, POLR2L, VARS1, PIK3AP1, RBM23,
MYL5, PNMT, MYSM1, JOSD2, SAE1, PIK3CB, SYNGR4, NR1D2, DNAJB5, TKFC, TPD52L2, SCAP, CGB2, PRPF38A, SYNJ2BP-COX16, GSK3A, METTL17, CLINT1, SNRNP40, LLPH, SENP1, IQANK1, FAM174A, EIF3F, FAM222B,
DBNL, DCAF4, CYBC1, TMEM198, DDOST, CAPRIN2, TYW3, SERINC4, EEF1B2, PDE12, SENP8, ICAM2, DRC12, MORC3, ABCA10, CLP1, ASH2L, YOD1, AP1G1, EXOC2, DNTTIP2, RPS14, ZKSCAN8, HMOX2, TMEM9,
ZNF133, LACTB, ZBTB3, ATP6V0D1, SELENOW, TMPRSS4, TICAM2, ZNF451, CWC27, RABGGTA, TIMM17A, SPATA24, TMCO1, TMEM147, USP30, TNPO1, NKAP, TSHZ1, CBFB, AGBL5, MOSPD2, ANAPC4, SMARCA2, KLHDC9, KBTBD7,
PCDH9, POLE, SLC30A9, RPL22L1, RAD51AP2, SNRPD2, INTS9, ZNF525, RBM34, RANBP9, UTP18, ZNF710, CDKL3, NUDT1, TXNL1, ZNF570, OTUD3, B3GAT3, FASTKD3, ABHD8, EGR3, PPID, TRUB2, FOXK2, COX11,
PCGF1, POLDIP2, TTC33, SBNO2, VGF, SRSF8, HPN, GBA1, UCHL3, SH3BP5, POLDIP3, BTG1, SETD5, TMEM9B, RNFT2, RPS3, EXOSC2, ESYT2, HP1BP3, ENO1, ASAP3, CTIF, NUMBL, ASXL2, ZNF468,
KMT2E, ANKRD11, RPP14, SLC25A26, THAP11, ATP13A1, THAP9, ELOVL5, PPA1, RALB, ANKRD13C, CHD8, TSSK6, TRIP4, EIF2S1, ZDHHC12, ARHGAP5, VAMP4, ACSS2, COA6, MAEA, MYO18A, ARMH4, FAM32A, KATNA1
